Organism: Xenopus tropicalis
Source: Xenbase phenotype annotations

Genes whose perturbation gives this phenotype (73):
- acbd6 (acyl-CoA binding domain containing 6): morpholino injection PMID:17112317; CRISPR PMID:37951597
- arid4a (AT-rich interaction domain 4A): morpholino injection PMID:17112317
- atosa (atos homolog A): morpholino injection PMID:17112317
- cacna1c (calcium channel, voltage-dependent, L type, alpha 1C subunit): CRISPR|morpholino injection PMID:36335122
- calhm2 (calcium homeostasis modulator 2): morpholino injection PMID:17112317
- cbx1 (chromobox 1): morpholino injection PMID:17112317
- ccdc174 (coiled-coil domain containing 174): morpholino injection PMID:17112317
- cdh3 (cadherin 3): morpholino injection PMID:17112317
- cdk2ap2 (cyclin-dependent kinase 2 associated protein 2): morpholino injection PMID:17112317
- cers2 (ceramide synthase 2): morpholino injection PMID:17112317
- creld1 (cysteine rich with EGF-like domains 1): morpholino injection PMID:37947183; CRISPR PMID:37947183
- dmd.1 (dystrophin, gene 1): morpholino injection PMID:17112317
- dnal1 (dynein, axonemal, light chain 1): morpholino injection PMID:17112317
- dnal4 (dynein axonemal light chain 4): morpholino injection PMID:17112317
- dync1li1 (dynein cytoplasmic 1 light intermediate chain 1): morpholino injection PMID:17112317
- dync2h1 (dynein, cytoplasmic 2, heavy chain 1): morpholino injection PMID:17112317
- dynlt1 (dynein light chain Tctex-type 1): morpholino injection PMID:17112317
- ext1 (exostosin glycosyltransferase 1): morpholino injection PMID:17112317
- fsaf1 (40S small subunit processome assembly factor 1): morpholino injection PMID:17112317
- fzd6 (frizzled class receptor 6): morpholino injection PMID:17112317
- fzd7 (frizzled class receptor 7): morpholino injection PMID:17112317
- fzd8 (frizzled class receptor 8): morpholino injection PMID:17112317
- hcfc1r1 (host cell factor C1 regulator 1): morpholino injection PMID:17112317
- hhex (hematopoietically expressed homeobox): CRISPR PMID:24401372
- hmg20b (high mobility group 20B): morpholino injection PMID:17112317
- ing2 (inhibitor of growth family member 2): morpholino injection PMID:17112317
- ing5 (inhibitor of growth family member 5): morpholino injection PMID:17112317
- inhbb (inhibin subunit beta B): morpholino injection PMID:17112317
- itgb1 (integrin subunit beta 1): morpholino injection PMID:17112317
- kcnh6 (potassium channel, voltage gated eag related subfamily H, member 6): CRISPR PMID:36335122; morpholino injection PMID:36335122; CRISPR|morpholino injection PMID:36335122
- kdm2a (lysine (K)-specific demethylase 2A): morpholino injection PMID:17112317
- klf11 (KLF transcription factor 11): morpholino injection PMID:17112317
- lhx1 (LIM homeobox 1): morpholino injection PMID:17112317
- nodal1 (nodal homolog 1): morpholino injection PMID:17112317
- nradd (neurotrophin receptor associated death domain): morpholino injection PMID:17112317
- pard3b (par-3 family cell polarity regulator beta): morpholino injection PMID:17112317
- pard6b (par-6 family cell polarity regulator beta): morpholino injection PMID:17112317
- pdss2 (decaprenyl diphosphate synthase subunit 2): morpholino injection PMID:17112317
- pgat (Primordial germ cell-associated transcript protein): CRISPR PMID:24401372
- prkci (protein kinase C iota): morpholino injection PMID:17112317
- ptf1a (pancreas associated transcription factor 1a): CRISPR PMID:24401372
- rad51 (RAD51 recombinase): morpholino injection PMID:17112317
- rb1 (retinoblastoma 1): morpholino injection PMID:17112317
- rnf112 (ring finger protein 112): morpholino injection PMID:17112317
- serpina3 (serpin peptidase inhibitor, clade A (alpha-1 antiproteinase, antitrypsin), member 3): morpholino injection PMID:17112317
- smad1 (SMAD family member 1): morpholino injection PMID:17112317
- smad2 (SMAD family member 2): morpholino injection PMID:17112317
- smad3 (SMAD family member 3): morpholino injection PMID:17112317
- smad4 (SMAD family member 4): morpholino injection PMID:17112317
- smad7 (SMAD family member 7): morpholino injection PMID:17112317
- spice1 (spindle and centriole associated protein 1): morpholino injection PMID:17112317
- sugt1 (SGT1 homolog, MIS12 kinetochore complex assembly cochaperone): morpholino injection PMID:17112317
- suv39h2 (suppressor of variegation 3-9 homolog 2): morpholino injection PMID:17112317
- tbx2 (T-box 2): morpholino injection PMID:17112317
- tbx3 (T-box 3): morpholino injection PMID:17112317
- tbxt (T-box transcription factor T): morpholino injection PMID:17112317
- tbxt.2 (T-box transcription factor T gene 2): morpholino injection PMID:17112317
- timm29 (translocase of inner mitochondrial membrane 29): morpholino injection PMID:17112317
- tmem70 (transmembrane protein 70): morpholino injection PMID:17112317
- tp53 (tumor protein p53): morpholino injection PMID:17112317
- trmt61a (tRNA methyltransferase 61A): morpholino injection PMID:17112317
- ubn2 (ubinuclein 2): morpholino injection PMID:17112317
- ubtd2 (ubiquitin domain containing 2): morpholino injection PMID:17112317
- vegt (vegt protein): morpholino injection PMID:17112317
- vhl (von Hippel-Lindau tumor suppressor): morpholino injection PMID:17112317
- wdr74 (WD repeat domain 74): morpholino injection PMID:17112317
- wnt5b (Wnt family member 5B): morpholino injection PMID:17112317
- ywhab (tyrosine 3-monooxygenase/tryptophan 5-monooxygenase activation protein beta): morpholino injection PMID:17112317
- ywhae (tyrosine 3-monooxygenase/tryptophan 5-monooxygenase activation protein epsilon): morpholino injection PMID:17112317
- ywhah (tyrosine 3-monooxygenase/tryptophan 5-monooxygenase activation protein eta): morpholino injection PMID:17112317
- ywhaq (tyrosine 3-monooxygenase/tryptophan 5-monooxygenase activation protein theta): morpholino injection PMID:17112317
- znf207 (zinc finger protein 207): morpholino injection PMID:17112317
- zup1 (zinc finger containing ubiquitin peptidase 1): morpholino injection PMID:17112317

Phenotype: abnormal gastrulation
Abnormal gastrulation.
Identifier: XPO:0103444
